Organism: Drosophila melanogaster
Source: FlyEnrichr library GO Molecular Function 2018
Set type: genes annotated to a Gene Ontology molecular function

Genes (9):
- Abl (Abl tyrosine kinase)
- Ack (Activated Cdc42 kinase)
- Btk (Bruton tyrosine kinase)
- Csk (C-terminal Src kinase)
- FER (FER tyrosine kinase)
- Shark (SH2 ankyrin repeat kinase)
- Src42A (Src oncogene at 42A)
- Src64B (Src oncogene at 64B)
- Wsck (wsck)

Gene set: non-membrane spanning protein tyrosine kinase activity (GO:0004715)
